Organism: Homo sapiens
Source: miEAA, miRPathDB Reactome mature

microRNAs (4):
- hsa-miR-326
- hsa-miR-5695
- hsa-miR-34c-5p
- hsa-miR-146a-5p

microRNA set: Pre-NOTCH Processing in the Endoplasmic Reticulum
